prostatitis
Mus musculus, Alliance of Genome Resources disease annotations

Infiltration of inflammatory cells into the parenchyma of PROSTATE. The subtypes are classified by their varied laboratory analysis, clinical presentation and response to treatment.

Identifier: DOID:14654
Synonyms: acute bacterial prostatitis; Asymptomatic Inflammatory Prostatitis; Chronic Bacterial Prostatitis; chronic prostatitis with chronic pelvic pain syndrome
Parent terms: is a prostate disease
Evidence codes: IEA electronic annotation

Associated genes (11):
- Bambi (BMP and activin membrane-bound inhibitor): marker via orthology, IEA based on BAMBI (Hsa)
- Ccl11 (C-C motif chemokine ligand 11): marker via orthology, IEA based on Ccl11 (Rno)
- Cxcl1 (C-X-C motif chemokine ligand 1): marker via orthology, IEA based on Cxcl1 (Rno)
- Cxcl5 (C-X-C motif chemokine ligand 5): marker via orthology, IEA based on Cxcl6 (Rno)
- Cyp19a1 (cytochrome P450, family 19, subfamily a, polypeptide 1): implicated via orthology, IEA based on CYP19A1 (Hsa)
- Dnmt3a (DNA methyltransferase 3A): marker via orthology, IEA based on Dnmt3a (Rno)
- Dnmt3b (DNA methyltransferase 3B): marker via orthology, IEA based on Dnmt3b (Rno)
- Il10 (interleukin 10): marker via orthology, IEA based on Il10 (Rno)
- Nqo1 (NAD(P)H dehydrogenase, quinone 1): marker via orthology, IEA based on Nqo1 (Rno)
- Ptgs2 (prostaglandin-endoperoxide synthase 2): marker via orthology, IEA based on Ptgs2 (Rno)
- Smad4 (SMAD family member 4): marker via orthology, IEA based on Smad4 (Rno)
